filamentous actin
Canis lupus familiaris, Gene Ontology annotations

A two-stranded helical polymer of the protein actin.

Identifier: GO:0031941
Synonyms: F-actin
Parent terms: is a protein-containing complex; part of actin filament
Aspect: cellular component
Evidence codes: IBA biological aspect of ancestor; IEA electronic annotation

Genes annotated directly (3):
- SPECC1 (sperm antigen with calponin homology and coiled-coil domains 1): part of, IBA
- KPTN (kaptin, actin binding protein): colocalizes with, IEA
- APC2 (APC regulator of WNT signaling pathway 2): colocalizes with, IEA

Genes annotated directly: part of, IEA (11):
- MYO3A (myosin IIIA)
- MYO1A (myosin IA)
- JAM3 (junctional adhesion molecule 3)
- CD2AP (CD2 associated protein)
- PDLIM4 (PDZ and LIM domain 4)
- PDLIM5 (PDZ and LIM domain 5)
- PDLIM3 (PDZ and LIM domain 3)
- CARMIL1 (capping protein regulator and myosin 1 linker 1)
- RAC3 (Rac family small GTPase 3)
- MYO18B (myosin XVIIIB)
- NCKAP1 (NCK associated protein 1)

Genes annotated directly: part of, IBA; IEA (6):
- A0A8I3QB47
- DBN1 (drebrin 1)
- LDB3 (LIM domain binding 3)
- PDLIM1 (PDZ and LIM domain 1)
- PDLIM2 (PDZ and LIM domain 2)
- SPECC1L (sperm antigen with calponin homology and coiled-coil domains 1 like)
